Peutz-Jeghers syndrome
Rattus norvegicus, Rat Genome Database disease ontology annotations

An intestinal disease characterized by melanocytic macules of the lips, buccal mucosa, and digits; multiple gastrointestinal hamartomatous polyps; and an increased risk of various neoplasms that has material basis in heterozygous mutation in the serine/threonine kinase STK11 gene on chromosome 19p13.

Identifier: DOID:3852
Synonyms: periorificial lentiginosis syndrome; Peutz Jegher's syndrome; Peutz Jeghers polyp; Peutz Jeghers Polyposis; Peutz-Jegher syndrome; PJS
Parent terms: is a intestinal disease; is a Cronkhite-Canada syndrome; is a Lentigo; is a Hereditary Neoplastic Syndromes
Evidence codes: ISO sequence orthology; ISS sequence or structural similarity

Genes annotated directly (2):
- Defa5 (defensin alpha 5): ISO from CTD PMID:17934846
- Stk11 (serine/threonine kinase 11): ISO from OMIM; ISO from ClinVar PMID:10207048; ISO from ClinVar PMID:10208439; 5 more
